midface hypoplasia, hearing impairment, elliptocytosis, and nephrocalcinosis
Rattus norvegicus, Alliance of Genome Resources disease annotations

A syndrome characterized by midface hypoplasia, hearing impairment, elliptocytosis, and nephrocalcinosis that has material basis in hemizygous mutation in the AMMECR1 gene on chromosome Xq23.

Identifier: DOID:0111859
Synonyms: AMMECR1-RELATED CONDITION; MFHIEN
Parent terms: is a X-linked recessive disease; is a nephrocalcinosis; is a syndrome; is a hereditary elliptocytosis; is a Hearing Loss; is a Craniofacial Abnormalities
Evidence codes: IEA electronic annotation

Associated genes (1):
- Ammecr1 (AMMECR nuclear protein 1): implicated via orthology, IEA based on AMMECR1 (Hsa)
